microRNA set: NONHSAG015660
Species: Homo sapiens
Database: miEAA, NPInter precursor

microRNAs (1):
hsa-mir-107
